NK T cell differentiation
Macaca mulatta, Gene Ontology annotations

The process in which a precursor cell type acquires the specialized features of a NK T cell.

Identifier: GO:0001865
Synonyms: natural killer T cell differentiation; natural T cell differentiation; NK T lymphocyte differentiation; NK T-cell differentiation; NK T-lymphocyte differentiation; NKT cell differentiation
Parent terms: is a alpha-beta T cell differentiation
Child terms with annotated genes: NK T cell lineage commitment (1)
Aspect: biological process
Evidence codes: IBA biological aspect of ancestor; IEA electronic annotation

Genes annotated directly (3):
- ZBTB7B (zinc finger and BTB domain containing 7B): involved in, IEA
- ATF2 (activating transcription factor 2): involved in, IEA
- ITK (IL2 inducible T cell kinase): involved in, IBA

Further genes annotated to more specific terms (1):
TOX
